Organism: Homo sapiens
Source: miEAA, NPInter mature

microRNAs (12):
- hsa-miR-335-3p
- hsa-miR-379-3p
- hsa-miR-196b-3p
- hsa-miR-370-3p
- hsa-miR-877-3p
- hsa-miR-3529-5p
- hsa-miR-6893-3p
- hsa-miR-301a-3p
- hsa-miR-10b-3p
- hsa-miR-4500
- hsa-miR-10a-3p
- hsa-miR-4458

microRNA set: NONHSAG030540
